# IH636 GRAPE SEED PROANTHOCYANIDIN EXTRACT

Organism: Homo sapiens
Source: DGIdb

Targets (5):
- CALCA (calcitonin related polypeptide alpha): NCI
- NOS1 (nitric oxide synthase 1): NCI
- PIK3CB (phosphatidylinositol-4,5-bisphosphate 3-kinase catalytic subunit beta): NCI
- PIK3CG (phosphatidylinositol-4,5-bisphosphate 3-kinase catalytic subunit gamma): NCI
- WT1 (WT1 transcription factor): NCI
